Organism: Homo sapiens
Source: Enrichr library Jensen TISSUES
Set type: genes or proteins expressed in a tissue or cell type
Resource: http://tissues.jensenlab.org/

Genes (32):
- PTPN11 (protein tyrosine phosphatase non-receptor type 11)
- TNF (tumor necrosis factor)
- GAB2 (GRB2 associated binding protein 2)
- FYN (FYN proto-oncogene, Src family tyrosine kinase)
- TET2 (tet methylcytosine dioxygenase 2)
- KITLG (KIT ligand)
- LYN (LYN proto-oncogene, Src family tyrosine kinase)
- VEGFA (vascular endothelial growth factor A)
- IL9 (interleukin 9)
- ALOX5 (arachidonate 5-lipoxygenase)
- CSF3 (colony stimulating factor 3)
- PLCG1 (phospholipase C gamma 1)
- DDX42 (DEAD-box helicase 42)
- EPO (erythropoietin)
- AKT1 (AKT serine/threonine kinase 1)
- HSA-MIR-4701-5P
- SYK (spleen associated tyrosine kinase)
- OGA (O-GlcNAcase)
- PROM1 (prominin 1)
- CSF2 (colony stimulating factor 2)
- KIT (KIT proto-oncogene, receptor tyrosine kinase)
- LAT2 (linker for activation of T cells family member 2)
- PTGS2 (prostaglandin-endoperoxide synthase 2)
- IL4 (interleukin 4)
- IL3 (interleukin 3)
- CD34 (CD34 molecule)
- IL13 (interleukin 13)
- GPR156 (G protein-coupled receptor 156)
- IL6 (interleukin 6)
- CD33 (CD33 molecule)
- PTPRC (protein tyrosine phosphatase receptor type C)
- LCP2 (lymphocyte cytosolic protein 2)

Gene list: BMMC_cell
